Organism: Rattus norvegicus
Source: Alliance of Genome Resources disease annotations
Evidence codes: IAGP association of genotype and phenotype; IDA direct assay; IEA electronic annotation; IEP expression pattern; IMP mutant phenotype

Associated genes (56):
- Myh11 (myosin heavy chain 11): marker via orthology, IEA based on MYH11 (Hsa)
- Il10 (interleukin 10): marker, IEP PMID:15238617
- Il1b (interleukin 1 beta): marker, IEP PMID:15238617
- Ahcy (adenosylhomocysteinase): implicated via orthology, IEA based on AHCY (Hsa)
- Ace (angiotensin I converting enzyme): implicated, IMP PMID:24602481
- Hmox1 (heme oxygenase 1): implicated via orthology, IEA based on HMOX1 (Hsa)
- Pla2g7 (phospholipase A2 group VII): implicated via orthology, IEA based on PLA2G7 (Hsa)
- Mmp2 (matrix metallopeptidase 2): marker, IEP PMID:24484904; IEP PMID:15238617; IEP PMID:20016209 | implicated via orthology, IEA based on MMP2 (Hsa) | implicated, IDA PMID:15300177; IDA PMID:21256058
- Kng1 (kininogen 1): implicated, IAGP PMID:15238617
- Faslg (Fas ligand): marker, IEP PMID:15238617
- Adm (adrenomedullin): marker via orthology, IEA based on ADM (Hsa)
- Folh1 (folate hydrolase 1): implicated via orthology, IEA based on FOLH1 (Hsa)
- Mtrr (5-methyltetrahydrofolate-homocysteine methyltransferase reductase): implicated via orthology, IEA based on MTRR (Hsa)
- Crp (C-reactive protein): marker via orthology, IEA based on CRP (Hsa)
- Nnmt (nicotinamide N-methyltransferase): implicated via orthology, IEA based on NNMT (Hsa)
- Slc19a1 (solute carrier family 19 member 1): implicated via orthology, IEA based on SLC19A1 (Hsa)
- Timp4 (TIMP metallopeptidase inhibitor 4): marker, IEP PMID:15238617
- Mapk8 (mitogen-activated protein kinase 8): implicated via orthology, IEA based on MAPK8 (Hsa)
- Ccl2 (C-C motif chemokine ligand 2): marker, IEP PMID:18482727
- Ehf (ets homologous factor): implicated, IMP PMID:14662712
- Sort1 (sortilin 1): implicated via orthology, IEA based on SORT1 (Hsa)
- Itgam (integrin subunit alpha M): marker via orthology, IEA based on ITGAM (Hsa)
- Mmp8 (matrix metallopeptidase 8): marker via orthology, IEA based on MMP8 (Hsa)
- Sod2 (superoxide dismutase 2): marker, IEP PMID:17196988
- Mmp14 (matrix metallopeptidase 14): marker via orthology, IEA based on MMP14 (Hsa) | marker, IEP PMID:15300177
- RT1-Ba (RT1 class II, locus Ba): implicated via orthology, IEA based on HLA-DQA1 (Hsa)
- Mmp3 (matrix metallopeptidase 3): marker, IEP PMID:15238617
- Eln (elastin): implicated via orthology, IEA based on ELN (Hsa) | implicated, IDA PMID:18585885
- Mthfd1 (methylenetetrahydrofolate dehydrogenase, cyclohydrolase and formyltetrahydrofolate synthetase 1): implicated via orthology, IEA based on MTHFD1 (Hsa)
- Csf2 (colony stimulating factor 2): marker, IEP PMID:15010288; IEP PMID:15238617
- Ifng (interferon gamma): marker, IEP PMID:15238617
- Mtr (5-methyltetrahydrofolate-homocysteine methyltransferase): implicated via orthology, IEA based on MTR (Hsa)
- Mmp9 (matrix metallopeptidase 9): marker via orthology, IEA based on MMP9 (Hsa) | implicated, IDA PMID:21256058
- Nr1h3 (nuclear receptor subfamily 1, group H, member 3): marker via orthology, IEA based on NR1H3 (Hsa)
- Tyms (thymidylate synthetase): implicated via orthology, IEA based on TYMS (Hsa)
- Mmp12 (matrix metallopeptidase 12): implicated via orthology, IEA based on MMP12 (Hsa)
- RT1-Db1 (RT1 class II, locus Db1): implicated via orthology, IEA based on HLA-DRB1 (Hsa)
- RT1-Db2 (RT1 class II, locus Db2): implicated via orthology, IEA based on HLA-DRB1 (Hsa)
- Postn (periostin): marker via orthology, IEA based on POSTN (Hsa)
- P2ry12 (purinergic receptor P2Y12): implicated, IMP PMID:19028049
- Sell (selectin L): marker, IEP PMID:15998669
- Dab2ip (DAB2 interacting protein): implicated via orthology, IEA based on DAB2IP (Hsa)
- Lox (lysyl oxidase): implicated, IDA PMID:10965315
- Pon1 (paraoxonase 1): implicated via orthology, IEA based on PON1 (Hsa)
- Apoe (apolipoprotein E): implicated via orthology, IEA based on APOE (Hsa)
- Mmp1 (matrix metallopeptidase 1): implicated via orthology, IEA based on MMP1 (Hsa)
- Mthfr (methylenetetrahydrofolate reductase): implicated via orthology, IEA based on MTHFR (Hsa)
- Casp3 (caspase 3): marker, IEP PMID:15238617
- Nos2 (nitric oxide synthase 2): marker, IEP PMID:15800493
- Mmp13 (matrix metallopeptidase 13): implicated via orthology, IEA based on MMP13 (Hsa)
- Fto (FTO, alpha-ketoglutarate dependent dioxygenase): marker via orthology, IEA based on FTO (Hsa)
- Ezh2 (enhancer of zeste 2 polycomb repressive complex 2 subunit): marker via orthology, IEA based on EZH2 (Hsa)
- Serpine1 (serpin family E member 1): implicated, IMP PMID:20554458
- Mir363 (microRNA 363): marker via orthology, IEA based on MIR363 (Hsa)
- Itgav (integrin subunit alpha V): implicated via orthology, IEA based on ITGAV (Hsa)
- Mmp1b (matrix metallopeptidase 1b (interstitial collagenase)): implicated via orthology, IEA based on MMP1 (Hsa)

Disease: abdominal aortic aneurysm
An aortic aneurysm that is located in the abdominal aorta.
Identifier: DOID:7693
Synonyms: AAA
Parent terms: is a aortic aneurysm
